Organism: Homo sapiens
Source: ChEA3 tissue library, brain
Content: genes co-expressed with the factor in samples of this tissue

Co-expressed genes (300):
RP11-1264N5.1, NFIA, ANKLE1, RDH16, MPPED2, PNPT1, CPN2, HMGN5, RP11-39H3.1, SOX4, C6orf62, STMN1, SRSF3, ACSM2A, SNRPGP10, AP002962.1, EFCAB3, SLFN12L, SRSF6, NFIB, ALPK1, ETNK1, HSD17B2, TCF23, KCNA7,
POU5F2, SLC25A30, NIBAN3, POTEC, NHSL1, WTAP, PHIP, SLC35F1, TCF4, MARCKS, DPYSL2, EIF4E2P1, LDHAL6CP, SLC5A1, NBPF14, OR4A14P, RP11-307A17.2, MAP1B, SRGAP2C, ZNF292, BCL11A, NXNL2, ARRDC5, TUBA1A, TMEM236,
ZNF286A, TEX35, RP11-386I23.1, DENND2C, COLEC11, AKAP13, ANKRD10, SLC22A25, DELEC1, F2RL3, PARP15, TECRL, LINC02898, UGT1A1, PABPC1P11, TMEM33, RP1-76C18.1, PRDM14, ADH4, TOB1, EPPIN, CREB5, RP11-643G16.4, ARHGAP15, ZNF451,
GSTA4, EYS, KLHL28, CTD-2554C21.2, FAM111A, CASP2, RIMKLB, CSNK1A1, SYNE2, HMGB1, FNBP1L, THUMPD1, SRSF10, FOXG1, RP11-402L5.2, NPAT, NIPBL, SIGLEC10, SOX11, RP11-153M7.3, EYA3, XRRA1, CFAP69, TNFRSF9, TOR1AIP2,
ACSM2B, DYNAP, BRIP1, MCOLN3, ZNF518A, KIR3DX1, ZBTB8B, OR6C6, NBPF10, RP11-453N18.1, ABCC9, UBE2Q2P2, HTN1, MRPL42, RP11-203I2.2, REXO1L1P, PRRG4, OLA1P3, GCSAML, IYD, HCAR1, RP11-460G11.2, SPATA6L, GGT6, AMD1P4,
PDE6A, FBXO48, UGT1A7, ADGRE2, NUSAP1, TMEM154, RP4-635E18.9, TPH2, G6PC1, VNN3P, THOC2, PAFAH1B2, KAT6B, PTEN, IL12RB1, PAPOLA, SDCBP, MID1, DMRT3, ACVR2A, HTN3, B3GALT1, CTCFL, SOX9, RP11-229P13.2,
RP11-749H20.3, SHISAL2A, IKZF3, KCNE1, MYOM3, PCDHA4, NAIP, ZC3H11D, C1orf56, MAPK1IP1L, FCN1, ZFPM2, CCT8, GUSBP2, HYAL4, HTRA4, DUOX2, ARL17B, CFAP107, USP3, H3-3B, TP53INP1, SACK1F, MORF4L1, CASP14,
C3orf70, ARID2, BCL2L15, UGT2A1, AICDA, SRGAP2B, FAM111B, HERC2P5, MTPAP, AKR1B15, ASB4, CA5B, CYB5R5, SLC9A4, IGDCC4, LCLAT1, HERC2P8, ITGB8, ZNF480, FCRL2, TIGD1, DCLRE1C, CABP4, BAZ2B, NLRP12,
EFCAB6, ZNF117, FAM76A, GNAI3, RP11-597G23.1, ZNF660, GLCCI1, ERMARD, PKD1L2, GTSF1, CLEC17A, EIF4E, NCMAP, ZNF665, NUDT19, AL365202.1, TMEM182, WEE1, IQCF3, ASPM, CASP10, TET2, RP11-526A4.1, SEC14L6, NREP,
CYP1A2, C4orf36, HELB, UBA6, ZDHHC15, DDX5, SNCAIP, DMBX1, LCOR, ANKRD20A19P, RP1-217P22.2, SNX27, FCAR, FOXL2NB, CYSLTR2, ALG10B, CFAP58, GADL1, TP53BP1, GTF2IP7, ZNF716, ZPBP2, CRB1, CHP2, AC131263.1,
HSPBAP1, SYCP1, SARNP, XX-CR54.1, ARRDC3, MEIOC, NANOG, PSMB5, GLYATL1, PTPRZ1, RP11-244E17.1, PTPN7, ASB3, TLK1, SKINT1L, KCNE4, GGNBP1, GALR1, SYT14, PHLDA1, ZFX, CCND2, REV3L, MCOLN2, CATSPERB,
SP4, CCDC122, BNIP3L, FYB2, CLEC4C, AEBP2, OR7D2, NPAP1, CCL28, APELA, ERVMER34-1, RP11-74M13.4, CTD-2206N4.4, BZW1, MIDEAS, ZNF22, SLC34A2, SGPL1, GLYATL1P2, GSG1, NUP35, CYSLTR1, RP11-157L3.11, RND3, BCL11B

Transcription factor: ZNF677 (zinc finger protein 677)
